LINC00629 (Homo sapiens): relations recorded in curated interaction databases

LINC00629 interacts with KLF4 (BioGRID) [PMID 36539799].